SCYL3 IDG kinase ARCHS4 coexpression
Homo sapiens, Enrichr library ARCHS4 IDG Coexp

Set type: genes whose expression correlates most with the named gene across public RNA-seq samples
Resource: http://amp.pharm.mssm.edu/archs4

Genes (299):
NEUROD1, RAD9A, KCNJ2, NEDD9, ZNF26, NAALADL2, GPR85, SLITRK2, MYO15A, GMFB, MESP1, RP11-229P13.2, FAM124A, U2AF1L4, FAM184B, PGBD4, KLLN, PLAG1, LIPH, STPG1, ME2, GFOD1, ANKRD19P, SUZ12P1, TTC17,
ZBTB8A, PAQR7, SRGAP1, SCLY, NDUFA3, PCDHB1, SIX3, RP11-113I24.1, DNASE1, YY1, CGB2, RIN1, EMX2, APOBEC3D, PHKG1, MGC2752, CCDC170, UBTFL9, DDTL, HMGN1P14, CATSPERH, RP11-93O17.2, PPM1K, CICP27, GPM6A,
RPSAP48, IBA57, CEP41, CCDC74BP1, PASD1, AC008686.1, METTL2A, DNLZ, GANC, FGF23, RUFY2, MOGAT3, ZNF578, DPPA4, RIC3, YIPF4, CFAP251, ARID5B, CTD-2521M24.4, NUBPL, CTC-260F20.3, TMEM223, PDZD7, SLC25A45, CISD3,
ZNF688, ATAD3C, LIN52, RP11-324H7.1, RP11-44M6.3, BLOC1S1, NEUROD2, CD47, Z97634.3, ZSWIM1, TTL, HEPACAM, BTBD7P1, NTNG1, TTC28, RBM22P2, ITPRIPL1, HMGN1P37, CCBE1, CHST6, CEP43, COMMD4, PPARA, SLITRK4, BRICD5,
PDE11A, RP5-928E24.4, WIPF3, STAG2, ZNF493, FOXP1, GJD2, NEK8, CMB9-22P13.1, SLC24A2, MIXL1, RP11-628J14.1, POLR1C, MARVELD3, MLLT3, PTCD1, RP11-617J18.1, MYO10, SINHCAFP3, LRRC69, DNMT3A, DGCR6, PDGFA, RP11-354K4.1, RAB12,
TMEM68, CACNA1A, GPR35, P3H4, GCM1, CHST5, ATF6, GON4L, UBA52, SERF2, GPLD1, CACNA1D, LRTM1, RGS16, C10orf67, PCNX2, IRF2BPL, HS3ST3A1, TIMM50, ZNF268, BPNT1, RNF122, TNFSF13B, SLC60A2P1, SLITRK5,
USP6NL, ALG14, RHD, PPT2-EGFL8, SPATA17, MSR1, CNNM2, RSKR, OXA1L, BCDIN3D, PAN3, FKBP9P1, PRR13P5, FUZ, CNR2, PTGR3, HNRNPA1P54, MARVELD2, KCNJ3, RP11-179A10.2, TXN2, RAD54L2, GAS2L1P2, CTD-2299E8.1, RP13-93L13.2,
MARCKSL1P2, RP11-290O12.1, RHOXF2B, KB-1980E6.2, PLD5, RPS6KA6, COA8, LYPD4, HS3ST1, PITX1, AC004386.4, RNASEK-C17orf49, SCIN, VRK3, POFUT4, RASGEF1B, LPAR4, AFMID, GDPGP1, OSBPL6, RP11-154D6.2, MACC1, LPIN3, CA5A, RP11-315D16.2,
CARMIL1, SYT12, RP11-195F19.5, DCP1A, MED19, FOXD2, CPEB1, MTHFD2P1, ZNF891, ARIH1, RPL28, SULT1A1, POLR2L, SHOX, MAST4, HNRNPA1P40, LRRC37A, ZNHIT1, ZNF333, BACH2, SLC25A16, MXD3, PRKAR2A, APOOL, FEM1A,
CDKL1, BMPR1B, ARHGEF26, BOLA2, RP11-24B13.2, MAGEA10, DPP6, MEMO1, EIF5AL1, UQCC3, YIPF2, AC073055.2, SH2D7, RP11-484L7.1, CCNI2, USP8, ZNF414, SNX22, ALG3, NABP1, AC007192.4, MMACHC, NENF, RNF168, ZNF302,
HYCC2, ZNG1E, NDUFV3, SENP5, HTATSF1P1, TNRC6B, ZNF90, UBXN11, PPIL6, BTN3A2, ARHGEF10, AP1M1, RP11-358L22.2, SLC25A48, CTD-2062F14.2, VDAC1P8, COX7B, MMAB, PFN1P2, CNTROB, HOXA5, GBA1LP, MIX23, C1QTNF2, AC006509.7,
RPS3AP46, PLEKHA3, NOG, ZNF397, CTD-2192J16.22, ARID3A, PRR11, CSF2RA, AVL9, GBP1P1, SEMA3B, EEF1A1P31, LDLRAD2, FADS3, LSMEM2, EYA1, SLC2A4, SCAND2P, RP11-451G4.2, RP4-569D19.5, ZNF70, RP11-473P24.2, SPATA4, ATP5F1A
